GO term: tRNA-intron endonuclease complex
Species: Drosophila melanogaster
Database: Gene Ontology annotations
Description: A protein complex that catalyzes the endonucleolytic cleavage of pre-tRNA, producing 5'-hydroxyl and 2',3'-cyclic phosphate termini, and specifically removing the intron.
Identifier: GO:0000214
Synonyms: SEN complex; tRNA splicing endonuclease complex
Parent terms: is a nuclear protein-containing complex; is a endoribonuclease complex
Aspect: cellular component
Evidence codes: IBA biological aspect of ancestor; IEA electronic annotation; ISS sequence or structural similarity

Genes annotated directly (4):
- cbc (crowded by cid): part of, ISS
- Tsen2 (tRNA splicing endonuclease subunit 2): part of, IBA
- Tsen34 (tRNA splicing endonuclease subunit 34): part of, IEA; IBA
- Tsen54 (tRNA splicing endonuclease subunit 54): part of, IBA
